Gene list: Spinal nucleus of the trigeminal, oral part, caudal dorsomedial part
Species: Mus musculus (genes given as human orthologs)
Database: Harmonizome dataset Allen Brain Atlas Adult Mouse Brain Tissue Gene Expression Profiles
Set type: tissue
Association: gene-tissue associations by differential expression of gene across tissues
Measurement: gene expression by in situ hybridization

High expression (662):
TEKT5 DIS3 CD109 EYA4 MTPAP ANKRD9 LOC101928761 CASP9 CCDC68 GART BCL2 TTI2 DDX51 GDPGP1 DPP9 FGD1 STAR BPIFC SEC14L4 FERMT3 SAXO6 TERB2 GP6 PIGO LOC100129361
NOP14 MORN2 FBXO5 MYH3 SMIM19 ECI2 NAXE NSD1 MPHOSPH9 NR1H2 TREX2 SIX6 TMEM25 KIF3B SFTPC KLHL40 CENPU INO80D GLIS2 KCND1 HIKESHI TMEM102 CLDN14 NUPR2 TNNI1
CEP290 PPIG H2AZ1 RECQL PPL KLF8 LOC390937 KRT13 SNRPD1 C9orf50 BRICD5 RGP1 ORC1 CSNK1G2 TMX3 CFAP96 FMC1 SMPDL3B LRRC75B BIRC3 HTRA4 P2RY2 TSKS EPC2 MED20
DTX2 ASXL2 CREB3L2 WDR81 LSG1 PARP2 DOK3 OOEP MRM1 THNSL1 STAM NOL9 ARMCX1 CENPL CPN2 TMEM260 TTC33 GSC CPVL TRAF1 C6orf47 RBM12 TRADD FBXO7 PAX8
SKA2 BET1L PRCP BUD23 SIMC1 ADAM7 TMEM207 DCP2 RRN3 MUTYH TPRA1 ZFAND1 PLD1 STPG3 FDXR COX11 STIP1 KCNQ4 KIF6 QTRT2 SMIM1 SOWAHD GMPR FCHSD2 N4BP2
KIF26B C5orf47 RBAK FCHSD1 PHOSPHO1 ZNF511 EHMT2 PCDHGA3 RTP1 COMTD1 RAD1 SS18L2 DGAT1 CDX2 SYT3 FAM171A2 PRRX1 LSM3 BCAS1 ZNF398 CHCHD7 OR13G1 KLHL6 CPA2 PEMT
ATP6V1B1 TMEM81 MAT1A THEM6 GANC UBE2C DSC1 TENT5D SLC60A2 POLM ARL4C DDHD2 AOC2 GLS2 CCDC117 HOXC10 SNIP1 C1R PHOX2B LRP3 ZKSCAN1 ENO3 JAKMIP2 HSPB2 GPR107
CLCN7 PMEL RARRES1 MFSD8 SIGLEC8 RNF223 WTAP XPO6 HTRA3 DPP8 CCNA2 SOCS5 TIMM21 HMGXB4 MAPRE3 CYP27B1 LARP7 TMEM238 GPR157 CDX4 BEND6 PER3 ARL14EP EPC1 FBLN7
ABCC10 KIF16B TSSK3 KCNRG OR11A1 SALL2 PROP1 ZC3HAV1L PRRG4 ITGA9 CD2AP ZMAT1 LYSMD2 ZMYM1 RBPJL SCRN2 IFFO1 ZGRF1 FLNC HDX CACNG2 DHPS SNX25 TGM1 DIS3L
ATP23 GEMIN8 URI1 AGPS ARHGEF6 GPR183 GBX2 FBXL8 TBC1D2 AP4B1 RCBTB1 PSTPIP2 ADAM23 CYP4F2 CASTOR1 ZNF502 UBN1 NEUROG3 RNMT DNAJC15 SLC7A7 NAP1L2 NDUFA12 CARF POLR2F
SLC38A9 POMT1 TCF7L1 MAGEA11 MED4 DUSP28 HSDL1 CCR7 SEC31A FAM120B SLC43A3 TRIM72 FARSA DUSP22 TMEM126B LIN54 BEST2 C1QTNF12 ITGA2 SMCO2 IRAK1BP1 MOGS DHTKD1 INSR SERPINE1
SGCD SLC37A4 SAR1B MRPS2 FLYWCH1 TMEM86B PAIP2B CELSR2 KNOP1 OARD1 LYSMD1 CMPK2 RWDD1 AMPH IL7 TMEM26 LPP HAT1 VSX1 CHD6 DIAPH1 CALHM4 ELMOD2 SMAD6 PARVA
BLZF1 ZDHHC1 VASH2 ZNF646 SCAMP1 UBE2V2 TTK DTWD2 ATXN3 IL40 ZNF329 KIFC3 DHDDS EDEM3 ACTBL2 SCAPER TNK2 SIGLEC1 ZNF8 TLK2 C9orf40 NFKBID GNE WDR7 BAHCC1
ENDOU NCCRP1 CRIPT PRIMPOL MRTO4 TMEM87A NOD1 YPEL5 VWA5B2 OTOA ITK CUEDC2 NEK4 DDX20 CCDC181 RSAD1 LRRC61 CST9L GUCY2D PFN3 PTP4A1 ITPKC BABAM1 PSTK DFFB
TIGD3 SCG5 UBL3 ASPG XKR6 TIMM9 UIMC1 IPO8 IRGQ CNTNAP1 GPR141 TJAP1 EIF4B PUS7L PEX10 PCM1 CDAN1 OSM WDR59 CHRM2 OGFOD2 C3orf62 ADAMTS17 CCDC198 HERC6
PSIP1 PSMD7 TSEN15 GGA3 COX5A HEBP1 SGO1 POP7 VAMP8 LTB RPL7A PMS2 TREH NIT1 FBXO24 TRIM38 SLC35G1 FAM78B CC2D1B HEXIM2 CRYGN CYTH1 DNAI7 PPIL4 ZNF35
DDX52 SENP5 UFM1 IKZF3 CCDC42 DYNLT5 CTSE RUVBL2 EIF2AK1 SPIN1 NAF1 CAPRIN1 IFT20 ERCC5 CPEB3 SCGB3A1 IRF2BP1 SMYD4 SLC26A9 SLC2A9 PWWP2B SF3B2 NFS1 EXOC3L1 KLF12
SPDYA SUPV3L1 SLC27A2 GABRA3 ATP9A MAPKAPK5 ANKRD16 CEP250 CLCN6 TRMT10C TPD52L3 FTSJ1 ABHD12 PKP1 ATM PCSK7 BTBD2 GMPPA MEP1B PEDS1 UBE2M SAMM50 BCKDHB NIPA1 RHOF
ULK1 CDH7 MLXIP SECISBP2 MVB12A TM2D1 CXXC4 HVCN1 CAMTA1 CDK6 ACO2 RGL2 SCAMP2 NAALADL1 EVI2A KCNMB1 VIRMA EPS8L1 CCDC87 PRSS36 TOMM34 RBCK1 CLEC4F GLUD1 SLC7A6
SIAH2 ARID1A MAP3K9 CIT BNIP3 CCT8L2 ZNF770 SKP1 TDP2 MMP2 UBR1 CYREN GPSM1 LRRC47 LIPT2 DRD5 HIGD1A VWA2 IMPA1 PPP4R1 ITGB3BP TMEM147 FYB2 C2CD3 NKRF
B3GALT5 KBTBD3 ADPRM CCDC85B PRRG2 NDC80 SCN4A RNASEH2A GBGT1 CWF19L2 PDRG1 MAGEB1 CNOT11 SPATA9 VTA1 INTS2 HEXIM1 CLMB MRPS35 AP5Z1 EP400 CDKN2AIP AARS1 TMEM169 ADRA2A
MTIF3 SYNCRIP ESRP2 LPCAT2 WDR4 GPRC5A LMAN2 DSCC1 LMNTD2 HCCS RIOX1 PAIP2 MRS2 FSIP1 PCDHB8 SLC9A7 PATE2 TOP1MT ADAMTS5 BNIPL TNXB ENPEP IQCB1 SIK3 ERBB3
PGAP4 EXTL2 SMARCAL1 PNKD TRARG1 MGRN1 C1orf216 FMO3 GZMH TXNL4A CCDC110 UHMK1 ADAMTS3 BLVRA CPNE1 SLC37A2 TGM5 UQCRHL FES ARHGAP19 MRPS10 GULP1 TRIM42 ASXL1 CFAP70
POLG2 SGCA RUFY1 BRIX1 MVB12B VPS41 DOK4 SIAH3 STK35 RAB32 SEM1 CDH23 PTER STK10 SLC10A3 MYBL2 NOP53 CAMKMT OCSTAMP KCTD8 MSANTD3 CLTA CCDC186 CCDC93 CIDEC
DNAJC25 XDH KLK14 ST6GALNAC1 MAP7D2 ZDHHC3 MBD1 OCEL1 OR51E1 SUGT1 PPP1R14B RPRD2 RPS4Y1 RXRB ARHGEF18 SLC12A5 SCRT1 KCNJ13 RPL4 PTRH1 RPL37 SHLD2 ACR RNF41 C5AR1
HDDC2 DRC3 MED12L MRPS22 ADAM33 MAPKBP1 FBXW2 APMAP ATP6V1G3 ZNF449 RABEPK ASB10 TAS1R3 CFAP69 POPDC2 CEP295 LEP ABCA6 HJURP WNK1 KDELR2 POC5 UBTD1 NKAPL CBLIF
HAGHL EIF4E ABCB9 PAQR4 ARB2A PCDHA13 CAMKK1 RASA3 IQCC ZNF764 LRRC43 NAALAD2

Low expression (508):
SLC12A7, RAD51D, ZNF354A, C11orf91, TBC1D21, CRIP1, CIMIP6, FOXF2, TTLL6, RBBP8, WIPF1, EXOC6, DNASE1L3, LRRC40, PLA1A, HOOK1, ALG9, SMAD2, BPIFA3, C3orf52, CYB5R4, SLC25A35, ID2, OR2V2, SLC26A11,
FAM181B, RTCB, MICOS10, VKORC1, FANCC, CCNY, MAST3, TPD52, CXCL13, CIMIP2B, ACKR2, SLC44A5, SLC1A5, LCN10, RASSF1, LSR, UTP18, SLX4IP, PRR14, RNF169, OPLAH, TMEM204, UTP4, C10orf71, LURAP1,
GSTM1, ZNF717, CUL4B, TMEM168, SMAGP, ZNF641, EBI3, PROX1, TMEM95, CLDN4, PPRC1, STOML3, MAOB, CCL5, IFT56, LY6G6C, SYT9, MATN4, TSPAN15, PSMB10, CASP7, GPR161, WIZ, NFYA, SMTNL2,
LRRC3B, FERRY3, NT5DC3, ZXDC, F3, DNAL4, SCN7A, COMMD3-BMI1, TNFSF4, CYC1, TOLLIP, LGSN, LLGL2, TRPC3, RAMP2, ZDHHC23, COL8A1, CYP7B1, FBXO17, BCAT2, ICOS, UGT2A2, CLDN18, RHOH, PLEKHM3,
RAB5C, MARCHF4, CCSAP, SESTD1, SAR1A, CNTNAP3, ZFP28, TMEM220, RIN1, NPFF, LIPG, HSF2, TMEM97, SELENOV, HNRNPF, STON1, ABHD17C, HM13, PCDHGA6, DNAH6, FBLIM1, ATG9B, FXYD1, MBTD1, PLAC1,
CPNE5, LZIC, MYOD1, TBC1D1, LSM6, FOXG1, CDK5RAP3, ADCY6, PRRC1, GBP6, DPEP2, RNF2, CDC42EP4, LGR6, NOS3, MCM3, NELL2, LRRC36, RHOBTB2, HOXA9, LYPD8, SLC9A5, VSTM4, TMEM38A, ANKRD6,
MYO1E, CNOT6L, ZFP36, KRI1, PCCA, RPP25, PLOD2, GPR132, ERG, AQR, AGR3, NUPR1, GTF3A, IL34, AEBP1, C16orf78, PRPH2, CLDN6, ANAPC16, FAT4, LYSMD3, RTL4, SHISA2, TMEM53, CILK1,
CXorf66, MFSD11, TMEM183A, DGKG, CWC22, PTGS2, TIPE3, FOSL1, DAB1, RHOC, GPAT2, CCL25, MRGPRG, RGS8, DTX3, SACK1C, RGL3, AGMO, RNASE2, CPN1, RNF183, FOS, ARID1B, DAPP1, VWA3A,
TRIB3, INMT, SLC1A3, IL10RB, TXNDC11, RCN3, MTTP, INO80, KCTD19, C8orf76, SH3YL1, SEMA3B, KRCC1, PEA15, RELL1, DMBT1, OSBPL3, IL13RA1, AP3B1, GNG12, YIPF5, TFAP2D, RSPO2, CASP2, TMED10,
VPS33A, OR14J1, FJX1, GPR22, ADAM17, EGLN2, BPIFB4, ANXA13, ARL4A, PNRC2, SYBU, SHC2, GALNT15, GDPD4, GARIN5B, PCK1, SAG, NCK2, EPOR, VPS11, PIP5K1B, FER1L5, CBY1, DCDC1, SAP130,
ACSS1, POC1A, HYAL4, DXO, POPDC1, RBM4B, OAF, OCIAD2, MDM4, CBX2, NPAS2, GABRD, POLR1G, UNC5D, PARD3, LAMA4, TRIB1, MAD2L1, BEX4, TWF2, ACOX1, MTMR4, HAO2, GRM1, ADAM10,
COL9A3, FXR2, CDC6, CAV3, KDM3A, GABRB1, SLC6A20, KLK7, SOX4, LIX1, MTIF2, UNG, PSMG3, SYTL4, GLCE, FRMPD2, TLCD2, SLC26A2, ADH1C, DRC10, ACSL4, GFPT2, PARD6G, UBE2Z, FERMT1,
ZMYM3, OR51D1, CD79A, HNMT, MCFD2, ARAF, ARR3, TMEM144, ZMYND8, NUP107, TXNRD2, VPS28, TEX38, GUCY1B1, CASZ1, LUM, CGREF1, EMP3, FBXO4, PCGF1, SMC1B, NBEA, ZDHHC7, XYLT2, FZD4,
GATA5, SLA, LRRC8D, KCNE3, IQGAP2, KLF6, BCAR3, PNPLA1, LRRC42, IGF2R, EEF1B2, INPP1, CSTA, SLC24A3, SPATA25, PNLIPRP2, PPEF1, DPEP1, EMC3, MICAL1, HOXB1, KDM6A, OR56A4, BTBD3, RBPMS2,
RNF10, FBXL16, TMEM89, WDR74, RFX3, CTSA, GMEB1, MAP3K19, CFAP68, LDB1, RBM12B, TSPAN31, SNX33, ARPC2, ENOX1, HERC1, CDK20, DKK2, NEDD8, RAB1A, NTSR2, NODAL, MYOM3, TMEM64, CYP17A1,
CUL7, CMKLR2, NT5C2, TMEM171, ZNF790, TNR, RFX4, FLRT3, SLC5A8, RDH10, GRIP1, KCTD21, PHYH, PELI1, CLCN1, KIRREL2, IL17B, CLP1, KLHL20, C7, TRPC7, ZC3H10, TMA7, ATP11B, HIPK2,
ISX, RIPOR2, NAGA, PCDHA2, SUCLG2, STEAP3, ASPDH, FBP2, NR2F1, MORN4, TNC, RAD51AP1, PCDHGA7, RCVRN, FANCL, SIM1, PTP4A3, FIBIN, KYNU, ARL6, FAM217A, NLRC5, HADH, EDC4, ZWINT,
OXCT1, SNAP29, SLC39A1, SH2D4B, SAYSD1, PRG2, AAAS, EBNA1BP2, NARS2, RASL11A, MARCKSL1, WBP1, NDUFA7, NR4A1, SLC30A1, GBP5, VANGL2, TSPAN10, CACNB3, TTLL4, WDPCP, BTNL2, PSAPL1, GARIN1B, HTATIP2,
RGMA, TMEM209, LCN6, MTMR10, OR4D6, CRYZL1, RHOT2, MYO1B, CIAO3, SLIT3, FAH, KAT8, GSTO2, LAYN, FMO1, PIGY, CDH11, SPEF1, RFX6, FADS2, MRPL35, CFL1, SERPINA1, RPS3, SULT1C2,
MRPL1, C1QTNF3, KPRP, UCP1, CCR6, BPIFB2, AKT2, FCSK, RIPK3, ABL2, TRIM27, MTX1, DMAC1, TMEM108, DLGAP3, WDHD1, STYXL2, CENPN, ASXL3, STK38, MED7, OSBPL2, TAF6, CRIM1, TMEM179B,
SSR3, F13B, MALT1, CATSPERG, C20orf141, ALDH6A1, GPR4, RNF186
